Cell type: Eecto, Embryos
Species: Mus musculus
Database: singleCellBase
Papers: Molecular recording of mammalian embryogenesis
Tissue: Embryos

Markers, PMID 31086336 (3):
Elf5, Tfap2c, Gata2
